Organism: Homo sapiens
Source: Enrichr library Jensen DISEASES
Set type: genes associated with a disease
Resource: http://diseases.jensenlab.org/

Genes (21):
- ARX (aristaless related homeobox)
- B3GALNT2 (beta-1,3-N-acetylgalactosaminyltransferase 2)
- B3GNT1
- CDK5 (cyclin dependent kinase 5)
- CRPPA (CDP-L-ribitol pyrophosphorylase A)
- DAG1 (dystroglycan 1)
- DCX (doublecortin)
- FKRP (fukutin related protein)
- FKTN (fukutin)
- KATNB1 (katanin regulatory subunit B1)
- LAMB1 (laminin subunit beta 1)
- NDE1 (nudE neurodevelopment protein 1)
- PAFAH1B1 (platelet activating factor acetylhydrolase 1b regulatory subunit 1)
- POMGNT1 (protein O-linked mannose N-acetylglucosaminyltransferase 1 (beta 1,2-))
- POMGNT2 (protein O-linked mannose N-acetylglucosaminyltransferase 2 (beta 1,4-))
- POMK (protein O-mannose kinase)
- POMT1 (protein O-mannosyltransferase 1)
- POMT2 (protein O-mannosyltransferase 2)
- RELN (reelin)
- RXYLT1 (ribitol xylosyltransferase 1)
- TUBA1A (tubulin alpha 1a)

Gene list: Lissencephaly
